Organism: Homo sapiens
Source: PTMsigDB
Category: kinase substrate sites from in vitro kinase-to-phosphosite screens

Substrates and sites (65):
- DYNC1LI2 (dynein cytoplasmic 1 light intermediate chain 2): Y107
- SRRM2 (serine/arginine repetitive matrix 2): Y2693; Y1049
- CAMSAP2 (calmodulin regulated spectrin associated protein family member 2): Y634
- CAND1 (cullin associated and neddylation dissociated 1): Y6
- IRS2 (insulin receptor substrate 2): Y625; Y632
- SLC4A2 (solute carrier family 4 member 2): Y59
- ANP32A (acidic nuclear phosphoprotein 32 family member A): Y148
- P0DN76: Y4
- GTF2F2 (general transcription factor IIF subunit 2): Y124
- ACTR3 (actin related protein 3): Y16
- PPP5C (protein phosphatase 5 catalytic subunit): Y119
- INPPL1 (inositol polyphosphate phosphatase like 1): Y190
- SNRNP70 (small nuclear ribonucleoprotein U1 subunit 70): Y146
- ARHGEF10 (Rho guanine nucleotide exchange factor 10): Y1244
- LMNA (lamin A/C): Y45
- WARS1 (tryptophanyl-tRNA synthetase 1): Y316
- ADD3 (adducin 3): Y389
- FASN (fatty acid synthase): Y2454
- POLR2I (RNA polymerase II subunit I): Y111
- PDCD6IP (programmed cell death 6 interacting protein): Y223
- PSMC1 (proteasome 26S subunit, ATPase 1): Y439
- Q9UN81: Y52
- AMPD2 (adenosine monophosphate deaminase 2): Y116
- ESYT1 (extended synaptotagmin 1): Y822
- CHMP5 (charged multivesicular body protein 5): Y94
- PSMA2 (proteasome 20S subunit alpha 2): Y57
- BAIAP2L1 (BAR/IMD domain containing adaptor protein 2 like 1): Y380
- GARS1 (glycyl-tRNA synthetase 1): Y453
- CHERP (calcium homeostasis endoplasmic reticulum protein): Y903
- SCRIB (scribble planar cell polarity protein): Y1360
- CCT4 (chaperonin containing TCP1 subunit 4): Y449
- DAB2 (DAB adaptor protein 2): Y321
- EMD (emerin): Y161; Y95
- SCYL1 (SCY1 like pseudokinase 1): Y624
- MTPN (myotrophin): Y21
- MYO1E (myosin IE): Y961; Y7; Y9
- HSP90B1 (heat shock protein 90 beta family member 1): Y677
- GYG1 (glycogenin 1): Y315
- DSP (desmoplakin): Y56
- STK4 (serine/threonine kinase 4): Y433
- PDLIM5 (PDZ and LIM domain 5): Y148
- NAXE (NAD(P)HX epimerase): Y152
- EIF4A3 (eukaryotic translation initiation factor 4A3): Y155
- DSC2 (desmocollin 2): Y853
- Q6ZSR9: Y28
- PABPC1 (poly(A) binding protein cytoplasmic 1): Y297
- TFRC (transferrin receptor): Y20
- TLN1 (talin 1): Y127
- RRM1 (ribonucleotide reductase catalytic subunit M1): Y232
- ERP29 (endoplasmic reticulum protein 29): Y66
- EEF1AKMT4 (EEF1A lysine methyltransferase 4): Y25
- CLTC (clathrin heavy chain): Y1477
- MCM5 (minichromosome maintenance complex component 5): Y248
- SND1 (staphylococcal nuclease and tudor domain containing 1): Y109
- TJP1 (tight junction protein 1): Y132
- O15320-8: Y326
- ACP1 (acid phosphatase 1): Y132
- DLG1 (discs large MAGUK scaffold protein 1): Y709
- RPL10 (ribosomal protein L10): Y57
- SF3B2 (splicing factor 3b subunit 2): Y371
- TIMM44 (translocase of inner mitochondrial membrane 44): Y435
- DCAF13 (DDB1 and CUL4 associated factor 13): Y401
- RNPS1 (RNA binding protein with serine rich domain 1): Y168
- HMGB1 (high mobility group box 1): Y16
- MATR3 (matrin 3): Y250

Kinase: INSR (insulin receptor)
